autosomal dominant progressive external ophthalmoplegia with mitochondrial DNA deletions 6
Xenopus laevis, Alliance of Genome Resources disease annotations

A chronic progressive external ophthalmoplegia characterized by muscle weakness, mainly affecting the lower limbs, external ophthalmoplegia, exercise intolerance and mtDNA deletions that has material basis in heterozygous mutation in the DNA2 gene on chromosome 10q21.3.

Identifier: DOID:0111519
Synonyms: DNA2-related mitochondrial DNA deletion syndrome; mitochondrial DNA deletion syndrome with limb-girdle weakness; mitochondrial DNA deletion syndrome with progressive myopathy; mtDNA deletion syndrome with limb-girdle weakness; mtDNA deletion syndrome with progressive myopathy; PEOA6
Parent terms: is a autosomal dominant disease; is a chronic progressive external ophthalmoplegia
Evidence codes: IEA electronic annotation

Associated genes (1):
- dna2.S (DNA replication helicase/nuclease 2 S homeolog): implicated via orthology, IEA based on DNA2 (Hsa)
